Disease: Leber hereditary optic neuropathy with demyelinating disease of CNS
Species: Drosophila melanogaster
Database: Alliance of Genome Resources disease annotations
Description: A Leber plus disease characterized by Leber hereditary optic neuropathy and demyelination in the central nervous system.
Identifier: DOID:0111756
Synonyms: optic atrophy with demyelinating disease of CNS
Parent terms: is a Leber plus disease; is a Hereditary Central Nervous System Demyelinating Diseases
Evidence codes: IEA electronic annotation

Associated genes (1):
- CG16935 (uncharacterized protein): implicated via orthology, IEA based on ETR1 (Sce)
